Organism: Aspergillus nidulans FGSC A4
Source: Gene Ontology annotations
Aspect: biological process
Evidence codes: IBA biological aspect of ancestor; IEA electronic annotation

Genes annotated directly (1):
- ANIA_00247 (ribosome biosynthesis protein KRE33): involved in, IBA; IEA

GO term: rRNA acetylation involved in maturation of SSU-rRNA
Any rRNA acetylation that is involved in maturation of SSU-rRNA.
Identifier: GO:1904812
Synonyms: rRNA acetylation involved in SSU-rRNA maturation
Parent terms: is a rRNA acetylation; part of maturation of SSU-rRNA
